Organism: Schizosaccharomyces pombe
Source: PomBase single-locus phenotype annotations

Genes whose perturbation gives this phenotype (2):
- rev1 (deoxycytidyl transferase Rev1): rev1delta (deletion, microscopy) PMID:26652183
- rev3 (DNA polymerase zeta catalytic subunit Rev3): rev3delta (deletion, microscopy) PMID:26652183

Phenotype: normal mitotic G2 DNA damage checkpoint during cellular response to UV during mitotic S phase
A cell cycle checkpoint phenotype in which the mitotic G2 DNA damage checkpoint is normal (i.e. indistinguishable from wild type) when the cell is exposed to ultraviolet light during S phase of the mitotic cell cycle. The mitotic G2 DNA damage checkpoint negatively regulates progression through the G2/M transition of the mitotic cell cycle in response to DNA damage.
Identifier: FYPO:0005626
Synonyms: normal G2 DNA damage checkpoint during cellular response to UV during S phase of mitotic cell cycle; normal mitotic G2 DNA damage checkpoint activation during cellular response to UV during mitotic S phase; normal mitotic G2 DNA damage checkpoint during cellular response to S phase exposure to UV; normal mitotic G2 DNA damage checkpoint during cellular response to ultraviolet light during mitotic S phase; normal mitotic G2 DNA damage checkpoint during cellular response to UV during mitotic S phase during vegetative growth; normal mitotic G2 DNA damage checkpoint response after UV irradiation during S phase
Parent terms: is a normal mitotic G2 DNA damage checkpoint during cellular response to UV
